Organism: Homo sapiens
Source: Enrichr library Rummagene signatures
Set type: gene sets mined from supplementary tables of open-access papers
Resource: https://rummagene.com/

Labelled up (1647):
RPL32, SLC25A19, CXADR, IL1RN, GDPD3, TRPV3, CRISPLD2, REPIN1, GSR, MOCOS, CRABP2, KDM2A, GPR15LG, ALDH3A1, SIPA1L2, TMC4, RPS21, EPHB3, MAL, GJB3, LGALS9C, RAET1E, FOS, SORT1, TMEM79,
IER2, MACROH2A1, RPS27A, DUSP1, LYSMD2, PCGF5, RNF128, SLC48A1, SCAMP2, NCCRP1, SYNGR2, LRRC4, PPP1R9A, FZD6, GRIN1, GRB7, EEF1B2, GATM, TRMT112, BTRC, TPD52, DNASE1L1, ARRDC1, ARHGAP44, PSIP1,
TUFM, PARD6B, SLC44A3, RAB3IP, TWNK, ZFHX2, FASTKD5, COX7A2P2, ABHD17C, SPRR2B, ATG4D, DDX17, AP3M1, CBLC, DAP3, ACAD8, BCL6, ABLIM1, ABCC1, RPS3, PSORS1C2, DNAJC6, PKN1, ACO2, KRT16,
VPS13C, SLC25A23, PKIB, INPP5K, PICK1, TUBA4A, PROM2, MYO3B, SPRR2D, PGAM5, GCLC, BEX2, RAB3B, EEF1E1, CASP4, RALGAPA1, OLA1, PRDX2, TMPRSS4, DUOXA1, ZNF185, RPL35A, HMGA1, POLR2J2, ECHS1,
LCE3B, FAM221A, LARGE2, TMEM170A, ELOVL7, TACSTD2, CGREF1, PLEKHH1, RMND5B, ABCC3, RGL2, ATP5F1B, RCC2, CCNJL, MYRFL, LYNX1, MRPS25, SINHCAF, NPNT, COX4I1, SEPTIN9, CST3, NBEAL2, PARD6A, SPATA6L,
NRARP, TLCD4, SBK1, ACBD4, PTTG2, CSF2RA, PPP2R2C, AGAP1, DSC3, BCAM, CMTM8, SUMF1, RPL18A, MCOLN2, PRDX3, KIT, MACC1, PODXL, HSD17B8, PLAUR, VGLL1, GARNL3, KCNJ11, PDK1, STOM,
SLC20A1, MYD88, GAB4, ULBP3, CLU, RPL27A, AKR1C3, IPPK, TGM1, ATG16L2, HES5, CERS3, CYB561, ATP12A, SMIM3, MYH14, HES6, RPS17, SETD6, GCFC2, IVL, RPL37, FUT2, GLTP, COQ8A,
CABLES1, ADAP1, ACAT1, AIFM2, RPL11, ABCA2, FCGRT, TIMP2, PDCD2, LCE1C, KDSR, KRT77, RBM4, SEC11C, RAB11FIP1, PRSS1, MAP7, MAPK6, HR, IGSF9, MAP3K5, ZFP36, SPTLC3, PSG8, SDHA,
RPS8, CFLAR, DPP7, SECTM1, DENND1C, ID3, RPL36, BLTP3A, TST, CHCHD7, DHRS9, PODXL2, RPL27, GLB1L2, HES7, PDGFB, SLC12A6, RACK1, EOMES, FBLN2, ARHGAP32, RTN3, NLRP2, CLCA4, XDH,
TNS4, UBE2E1, PYGB, NKPD1, TMEM184A, FGF2, SOD2, KHDC4, ITGB7, LURAP1L, RASAL1, CD9, NR2F6, AK2, SLC46A3, RPL9, GPR37, TOM1L1, CAMSAP1, TRMT11, ABHD6, ATP5MC2, TTC9, LY6G6C, GSE1,
KRT8, AKTIP, EFL1, XKRX, HOOK1, GNPNAT1, PCSK6, CTDSPL, MEIOC, REEP6, TBC1D8, RRAD, FKBP5, RAB17, CLIP4, RND1, S100A7P3, POU4F1, CARHSP1, KLK10, BTG1, CRYL1, PARM1, RASSF5, SLC22A23,
CALHM5, TSTD1, FOXQ1, SHF, CNTN1, SPIDR, SLCO3A1, BAG1, NECTIN1, FOXO4, RPS15, RPS26P11, TNNI2, SSBP2, RPL3, ENTPD6, MST1R, PIGM, CNOT12, PPP2R5A, NRXN3, PTGES, JADE1, AHNAK, RAP1GAP,
MT1X, TPRG1L, KHK, NFASC, MAB21L4, LHX1, KRT6C, THTPA, USP53, CTSC, ATP6V0A1, LCE1E, COX7B, CAMK2N1, USP2, KRT23, KLK13, ERBB2, VIM, RPS15A, PLCD1, COPS8, PXYLP1, TRPT1, PHF10,
SVIL, UBE2I, SCCPDH, TLL2, CTNNBIP1, RPS26, C2CD4A, ABCC5, TUT4, DDAH1, OVOL1, EVPL, MEIOB, HOPX, SRMS, BRI3, SOX6, TMEM45B, LCE3A, BMP6, IL1R2, TFCP2L1, CASTOR1, PRSS8, EPS8,
ACSL1, RPLP0, DSG1, P2RY2, PKP1, CAMKK1, RAPGEF5, SPATA13, STAU2, IL17RE, CIAO2B, FBXL16, CDK5R1, PKP2, RSAD2, FMNL1, WFDC5, ENTREP1, ANKRD10, SERPINB1, NGFR, PDGFA, NPTX1, ATPAF1, PGD,
DNER, LDLRAP1, FARP1, TSPYL5, PLA2G4B, GPAT3, HPGD, EPCAM, PIR, DPH1, ZNF48, TYSND1, IMPA2, NALCN, CYP1B1, EWSR1, TXNL4A, FZD7, ADGRL1, CLIP2, RPL38, ITGBL1, IFITM3, TSC22D1, ELL3,
SERAC1, NCOA7, KCNH3, GAB2, EPB41L4B, CTSD, ASS1, FHIP1A, SEC22B, SYT12, FUT2BP, ZNF638, WRAP73, CEBPB, SMOC2, RHOF, LCE3C, TMOD2, KRI1, EXOC6, IMPDH2, ICAM1, MAST4, IGF2, CFD,
ADAMTS17, ATP6V0E2, TIAM1, TIMP3, MYO6, MYCLP1, ADGRE2, PRKAA2, RAB27B, PSG1, PRSS2, UQCRHL, DBNDD1, EFCAB12, KRT4, DAG1, KRT5, PRXL2A, MKNK2, HSPA2, CYB5R1, PTMA, SF3A1, SLCO4A1, ACOT7,
GUCY1B1, ADPRS, CYTH2, SDCBP2, HOXD9, JMJD7, LIPH, MCAT, UPP1, DYNLL1, COQ9, MIEN1, BRWD1, SPINK5, TPD52L1, CSPG5, RHCG, GCA, RINL, C1QTNF6, EGR3, CELF2, EAPP, KIAA1671, AKR1C1,
ENSA, TNNT2, RHOV, LNX1, TGFBRAP1, BMP8A, ECH1, ENTPD3, EVA1C, LGALS9, RPS24, MALL, ADAM15, HPCAL1, IRF2BP2, EXOC3, FAM110C, FAM25A, LRRC20, LY6D, AK4, CALML5, RTKN2, CCDC149, ADI1,
EML6, LMNB1, TP63, YBX3, DHRS3, CBX7, CYP2W1, AK9, EPAS1, TMBIM1, TMEM265, CST6, SSH3, CA12, RPS6KA2, RAPGEFL1, TXNIP, PITPNC1, KSR2, EMILIN2, KLF13, ATP5F1E, KCNMA1, CLSTN3, UCP2,
DNAJB1, RPL34, TMEM14A, BTF3, RPL37A, L2HGDH, SPINT1, CHRNB1, GRAMD2A, B4GALNT2, SPRR3, SAPCD2, SCNN1G, RAET1L, RUNDC3A, ACKR3, RPS10, OCLN, AK4P3, CTC1, ARHGEF10, TJP3, TRAP1, ECHDC2, UFC1,
LIMCH1, MYOF, COX5A, HYAL1, ANKRD65, CLIP1, SLC25A5, CUEDC2, HK2, SLC9A7, BNIPL, PNPLA1, SMPDL3A, GAD1, MRPS9, FABP5P3, RSL1D1, TPP1, PRSS3, TFEB, PGAP2, SMPDL3B, NAB2, GRTP1, RPS28,
CBX6, NAXE, TMEM54, TRIM56, EXOSC7, PTTG1, EIF4B, SHMT1, CREG1, TBC1D30, UPK3BL1, MPV17L, FDPS, EEF1A2, ATP5PF, CTNND1, FHOD3, CLDN1, IVD, KLK9, RPL30, ALDH3B2, RPL28, PLEKHB1, SULT1A2,
GJB6, POF1B, BAHD1, BSPRY, RGS2, RALGAPA2, NT5DC3, TP73, WDTC1, CAVIN2, NLRX1, HSPD1, TDRP, SLC29A2, MICA, ZBTB16, DHCR24, RAB38, ARHGEF16, PNPO, EEF1G, SPINT2, IRF5, CMTM4, CDH16,
SLC7A1, LTBP3, NOS1, EIF3CL, BICDL2, SACK1B, BAIAP2, ENPP5, LYNX1-SLURP2, PSME1, GLS2, ACADSB, KRT19, RPS6KL1, VDAC2, COX6B1, SERPINB13, DMTN, ERCC3, SLC25A4, FUT4, LIF, ADRB2, TMEM62, ETHE1,
SRC, QPCT, RPAIN, SUN1, SLC6A11, SPRR4, EIF3C, TPM1, UGT8, CSTB, MISP, PRDX6, ZNF750, HDDC3, ABCA12, NHSL3, RPL23, FURIN, TRAPPC9, EPHB2, FGF9, STAMBPL1, PWWP3B, SMARCD2, VWA2,
ESRP2, IRF6, EMP2, LAMP3, MYCL, KLHDC4, WNT10A, RPL8, GLUD1, SH3BGRL2, RALGDS, DSP, CALB1, CTNNA1, PSG4, GSTP1, FBP1, SAMD12, UBE2H, NIPSNAP1, MGST1, EGR1, ARVCF, VWA5A, INAVA,
PIM1, ARHGAP27, HSD3B7, PM20D2, RGCC, ADAP2, HSPB1, GLUD2, TRNP1, ICA1, FOXA2, SMOC1, ADAMTS15, SNAI2, IGFL4, ALOX15B, EZR, JMJD7-PLA2G4B, HINT3, PPIP5K1, SASH1, NFATC4, DUOX1, AFDN, UBE2G1,
GRHL3, SPRR2G, SLC27A2, UNC13D, ERICH5, MANEAL, MAP3K14, PPP1R14C, SLC16A5, SP6, AKAP12, CALML3, UBALD2, TPT1, NFE2L2, ARL4A, RNF208, LLGL2, SIK1, MARVELD3, RNF141, DENND4C, ARRDC4, TJP1, IGSF9B,
SEC14L2, RCOR1, ACVR2B, ETFB, EPS8L1, ADSL, GPI, CSRP1, GOLGA7B, EPHX3, PCCB, MBP, EIF2B2, MITF, PRR9, ST3GAL3, NDE1, STMN3, KRT6A, PGAP3, ERMP1, PRSS3P2, AIG1, RPL31, ARHGEF4,
CROT, ESYT3, LRAT, DGAT2, SLC44A4, LRRC8A, ALDH1A3, LMO7, ARHGEF10L, TSPAN14, ATP5MF, CAPN8, RPL13, NIPAL4, SLAIN1, PLEKHG6, RTL6, PPA1, CERS4, PARD3B, PACS2, ATOSA, CELSR2, RPS27, KCTD1,
MFSD6L, RAET1G, CLTB, BARX2, NEBL, SYNE2, WDR31, LCE3E, GRHL2, SYNM, FABP5, KLK8, NWD1, MOB3C, SCEL, MUC20, CYSRT1, CNTNAP2, MKNK1, CPVL, TINCR, PSG3, RPS3A, STX19, TRIM29,
CYP4B1, RAB3D, SYK, FHL2, ALDH3A2, LGR4, PSG7, VDR, TMEM63C, FRMD8P1, CTSH, PGLYRP3, SATB1, AKR1C4, ADGRE5, MSANTD4, ANO1, CCDC125, VAV1, FTSJ3, ST6GALNAC2, CRYAB, CIDEA, RPL6, NPEPPS,
ASPRV1, UQCRH, ANKRD22, RANBP9, ALG3, LAMTOR4, SLC10A6, UNC5B, IL36RN, CYB5A, SCNN1B, SERPINB9, SLC17A5, POLR2J, CADM4, ATP6V1B2, RPL37AP8, FGF11, CDH1, WFDC12, PADI2, TMEM63A, SLC4A11, RPS23, RAPGEF4,
NADSYN1, GCHFR, KRT17, SERPINB2, ACP6, LIPG, RPL10A, ATP5F1EP2, RPL36A, PTPN6, HSD17B7, SEMA4D, CRYBG1, ANPEP, PPFIBP2, FGFBP3, RAVER2, COL4A3, DSC2, LRPPRC, HES2, SH2D4A, RPL12, RPA2, AGPAT3,
RPL39, CDK7, NLRP7, IL1B, CASZ1, HAGH, OXCT2, CHMP2A, TKT, CEBPA, IGFN1, CXCL14, FIG4, NOTCH3, CXCL16, RALGPS1, SH3GL2, GPNMB, GPM6B, VGLL3, METRNL, CYFIP2, IFIH1, PARP4, ANKRD35,
IGFBP3, SERTAD4, FAM25G, NECTIN4, ID1, DDRGK1, FTH1, S1PR5, MT2A, KIAA1958, METTL26, HCAR3, FBXO25, POLR2M, TFPI2, RPL19, RNF182, KLRG2, ULBP2, RPS11, SHROOM3, OSBPL2, DCLK2, CCDC88C, MYO5B,
TTC1, TMPRSS13, RPL17, ODC1, ATP5MC1, RPL7A, DEGS2, ANXA1, BDH1, FAM162A, CDSN, FLNC, ARHGEF37, ATL2, PLA2G4E, DSG3, PRR15L, TEC, TOB1, CELSR1, CHMP4C, PRDX5, SLC20A2, ATP5ME, EEF1A1P5,
DHTKD1, CMTR2, VDAC3, PERP, KLF4, KRT78, S100A9, IL18, NDUFV2, FA2H, PADI3, SLC5A1, ATOX1, ANXA8, IDS, PRKCH, FYCO1, ABLIM2, CHST6, NFATC2, ZDHHC3, MGAT4A, C1GALT1C1, LGALS7, KPRP,
LGALSL, AMIGO1, NEIL1, TOMM7, RASA4, SACK1C, PLEKHG4, PABPC3, FOXA1, DLG3, POLR3E, CLCF1, RXRA, NEK9, PTTG3P, THEM6, RPS5, PCID2, CLIC3, KCNQ4, IL20RA, MMRN2, CWH43, STK24, BMP8B,
SEMA5B, PPBP, RABGGTA, MICB, DNAJA4, RGS9BP, PLLP, LCE3D, ABLIM3, NMNAT2, CFAP298, RPLP0P6, SLC7A4, STEAP4, B3GNT3, TRIB1, ERBB3, CYSTM1, PLXNB1, CYP4F11, MAP2, ARRB2, CKMT1A, COX6C, LGALS7B,
TMPRSS11F, NRK, POLR2A, STRBP, PLAT, CEACAM6, RPS12, NDUFS6, REEP1, BLNK, RPL5, WEE1, SH3GLB2, PRMT5, COX7C, RPS29, PALD1, BAG2, RPLP2, GPR160, LTA4H, GRAMD4, REEP2, SARM1, ASCL2,
TM7SF3, MAP7D2, KRT80, ENTPD2, UPK2, COL18A1, ASPNAT, CTSL, P4HTM, TLCD5, TM4SF1, GOLT1A, POLL, METTL2A, VSNL1, CEMIP, SULT1A4, CASP5, KBTBD11, GPSM2, SPNS2, NSUN7, TDRKH, BCL2L11, IL6R,
MOV10, JTB, AP1S3, RPL24, AHR, PRSS27, JUP, POLR2J3, AKAP13, SLC26A6, SERPINF1, PHYHIP, CNFN, MPP7, HSBP1L1, COXFA4, FOXN1, TUSC2, HS3ST1, ECM1, OVOL2, PCM1, CAAP1, SLIRP, ZBTB7B,
PIH1D1, GAL, ILDR1, EPHX2, KRT6B, BPIFC, SOX7, CEP76, CD24, FRMD8, ANXA8L1, CLDN7, IFITM2, MCL1, GOLGA4, SMAP1, FRY, HAP1, RPS7, UBA52, GUCY1A1, GAREM1, YTHDC1, IL36G, S100A14,
EPPK1, SBSN, EPB41L3, CDH2, CSTA, CALB2, STXBP1, UBXN2B, AMOT, ISYNA1, CCDC12, SULT2B1, GDA, RPS25, CD55, PLS1, MFSD6, DOP1B, KRT24, NIPA1, FKBP4, TTC39A, BEX1, LOXL1, DENND11,
RAB19, CYP4F12, ADAMTSL4, CLXN, SMDT1, PRR36, NAA11, NSMCE1, MANSC1, ENO2, MAML3, GRHL1, DSC1, SCNN1A, MNX1, PRODH, TRAFD1, CHST5, SGPP2, KLHL26, HAS3, IER5, ETFA, RGS16, MDH2,
DBNDD2, GPRC5A, TRAPPC4, ME2, AKR1C2, CYP4F22, CRAT, RGL3, SEMA3A, SPTBN2, MTUS1, ITGB8, RPS19, NTSR1, KRTDAP, SLC6A14, EIF6, TMEM106C, SLC44A2, CKB, KLK11, RASA4B, SIGIRR, SLC38A2, SPRY1,
IQANK1, ETNK2, ALOX12B, CEACAM19, HSPB8, MCUB, PLPP2, KRT14, TSPAN15, KIF13A, ADGRG1, ABRACL, ZNF664, MAPK13, TMEM86A, SOX13, S100A16, TMPRSS11E, NALF2, IRX2, CCNA1, GNAL, TCEA3, IGFL2, TGM4,
CRCT1, GJB4, SDR9C7, SVIP, UQCRC1, ADCK2, SLC16A6, UPK1B, CPNE7, MNMIP1, RHPN2P1, EBPL, KLK5, ARHGAP8, RPTN, LCE1B, TMEM38A, ZDHHC21, RPL4, DST, TMEM205, ADGRF4, RIPK3, TNFAIP2, GNL3,
NMNAT3, SEMA3B, BTF3L4, MCTP1, ACACA, SQOR, SH3YL1, UNC13B, PCDH1, ARL8A, RPL7, OCIAD2, HADHB, WNK1, LRATD1, PTCD3, RARG, GLDC, EDN1, FAM25C, THBD, EPHA4, FOXE1, KLK6, HCAR2,
PDRG1, LMTK2, SERPINB4, B4GALNT3, HSPA4L, RBM47, TMC5, CMIP, ABCA3, AHCY, NFKBIZ, HYPK, COL4A4, CRACR2B, BCKDHA, MMP15, RPL13A, NOL12, TOM1L2, HID1, MTSS1, KLF5, PLA2G4F, CCND1, CAPNS2,
AQP9, POLR1B, VSIR, GCH1, GKAP1, BID, TIPE3, CLDN9, RPL23A, DUSP6, FLNB, CARMIL2, IQCB1, RNASET2, GGT6, WNT9A, ATP10B, SALL2, PHKA1, GAS2L3, SHISA6, VPS13A, CGN, MAP2K1, NLRP10,
CPEB1, RPS4X, PRR15, MACF1, BBOX1, RPL14, KYAT1, LCN2, ADRA1B, STAP2, PLA2G4D, SH3BP1, LYPD5, CTSV, ADD2, TMEM186, TRAK1, TMTC1, EEF1A1, RNF222, VAMP2, IGFBP2, AFAP1L2, MIOS, GSN,
CEACAM5, PTK6, MAFB, PRSS16, NACA, KRT75, GM2A, ZMIZ2, KHNYN, MUC1, LRRC8B, KLHL2, MARCHF2, S100A7, EFNA3, CENPV, RPL26, GLRB, CAST, TDRD7, S100A6, MYO5C, EIF3E, FAM135A, ELFN2,
KIF13B, SLPI, FGFR3, COX7A2, NR4A1, SPPL3, GSDMA, WNT4, SCG5, IGFL3, ZDHHC23, PRPS1, ARFGEF3, SEMA4A, POLR1D, MINDY1, PSG6, SERPINB3, CNNM3, SLC25A39, SULT1A1, ABHD4, ATP1A1, CD82, PLAAT3,
RPS14, CPT1A, CEACAM7, IGSF3, FXYD3, CAMK2B, AMPD3, WNK2, E2F5, NCF2, ESRP1, WRNIP1, MXD1, COBL, SPTAN1, RPL26L1, PACSIN1, ZBED5, ANKH, CLMN, ULK3, RPS20, ATP6V0C, PLAGL2, PYM1,
PPL, EHBP1, RAB25, CLDN4, PSMA3, BICD2, ASRGL1, SORBS2, SLC2A1, PNP, KRT15, NOXA1, TFAP2C, KLF3, HSH2D, RPS13, SPRR1A, LGALS8, KLK7, CYP3A5, PEX1, GLUL, FN3K, PCBD1, SHANK2,
CYB5R5, AIF1L, NEFH, ARAP2, SRPX2, ENPP4, TPT1P8, PIWIL4, SULT1A3, ATP1B3, UQCRC2, VSIG10, NSDHL, PLEKHA1, AIFM1, SEL1L3, KRT1, CA2, LDAF1, GPX2, EPB41L4A, CES2, NUP42, MUC15, BNIP3L,
LYPD3, MAL2, PABPC1, HTR1D, PLA2G3, C2CD2L, ATP8B1, GPRIN2, UCHL1, PHACTR3, LAD1, TM7SF2, IMPA1, RETREG1, TMEM125, MAN2A2, RAB36, ATP5MGL, SPTBN1, TBC1D4, LRRC7, PAK6, CORO2B, PRSS22, BAG3,
BEND7, SYNJ2, CYP1A1, AQP3, PADI1, TALDO1, LRP11, SAMD10, SPRR2E, SPRR2A, NDUFB9, RBP7, SPRR1B, ACSF3, RPS6, SLC29A1, PLCH1, CEACAM1, LAT2, PSG9, UGT1A6, ATP5PO, OLFML2A, AHSA1, RASEF,
UBB, ZDHHC2, NET1, TPPP, TSPAN1, RHPN2, ATP2C2, KANK1, S100A7A, NOLC1, ABCG1, DEFB1, RPL22, TMEM170B, LARP1B, S100A8, REEP3, SCN9A, SIRT7, KRT13, HS6ST2, PNCK, ARL4D, METTL2B, BUB1B-PAK6,
DCDC2, ZEB1, WDR35, AAMP, MIF4GD, SERPINB8, CKMT1B, MTHFD2L, ULBP1, TSPAN3, KLHL36, EIF4A2, CNPPD1, RPL15, CRYBG2, EIF4E3, ATP8B3, CAPN12, DSG4, DOCK3, WASF2, ALDH4A1, GPD1L, LGALS9B, GDPGP1,
SPTSSB, EIF3D, RPS16, SLC15A1, SERPINB5, TMEM139, CYP4F2, CRB3, NUP210, GUSB, MOAP1, KRT18, RPS18, FLOT2, E2F2, RPL29, SOWAHB, RHPN1, L3MBTL4, GJA5, NDUFA10, PGPEP1, LGI2, SPRR2F, KCNN4,
RPS9, ATP9A, BRD7, EIF3L, NMU, HMGB2, ATP5MG, ESPN, PRRG4, EML5, PLEKHA7, CCDC120, YIPF6, PGLYRP4, TGIF1, CHEK2, FNBP1L, ERCC1, TXNDC17, RASSF10, RAB11A, PLD1

Set: PMC6719800-NIHMS1538149-supplement-2.xlsx-P GSK-LSD1 6D UP GENES-GeneName
Study: PMC6719800
